Organism: Mus musculus
Source: miEAA, GO Annotations indirect mature

microRNAs (18):
- mmu-miR-190a-5p
- mmu-miR-149-5p
- mmu-let-7b-5p
- mmu-miR-3067-5p
- mmu-miR-876-3p
- mmu-miR-590-3p
- mmu-miR-365-3p
- mmu-miR-19b-3p
- mmu-miR-33-5p
- mmu-miR-24-3p
- mmu-miR-297a-5p
- mmu-miR-17-5p
- mmu-miR-140-5p
- mmu-miR-9-5p
- mmu-miR-1971
- mmu-miR-340-5p
- mmu-miR-142a-5p
- mmu-miR-1981-5p

microRNA set: glycoprotein transport (GO:0034436)
